Set: BL1758 (CTBP1)
Species: Homo sapiens
Database: Harmonizome dataset NURSA Protein Complexes
Set type: protein complex
Association: protein-protein complex associations by identification of protein in complex recovered using IP-MS
Measurement: protein complex by immuno-precipitation followed by mass spectrometry

Genes (61):
- GTF3C5 (general transcription factor IIIC subunit 5)
- CTBP1 (C-terminal binding protein 1)
- TTC24 (tetratricopeptide repeat domain 24)
- CRMP1 (collapsin response mediator protein 1)
- CTBP2 (C-terminal binding protein 2)
- HDAC1 (histone deacetylase 1)
- EHMT2 (euchromatic histone lysine methyltransferase 2)
- GTF2I (general transcription factor IIi)
- PRMT5 (protein arginine methyltransferase 5)
- KDM1A (lysine demethylase 1A)
- RCOR1 (REST corepressor 1)
- SMARCA5 (SNF2 related chromatin remodeling ATPase 5)
- HSPA2 (heat shock protein family A (Hsp70) member 2)
- DDX5 (DEAD-box helicase 5)
- ZNF516 (zinc finger protein 516)
- TUBA3E (tubulin alpha 3e)
- GATAD2B (GATA zinc finger domain containing 2B)
- ERC1 (ELKS/RAB6-interacting/CAST family member 1)
- NDRG1 (N-myc downstream regulated 1)
- BEND3 (BEN domain containing 3)
- EHMT1 (euchromatic histone lysine methyltransferase 1)
- GCN1 (GCN1 activator of EIF2AK4)
- MECOM (MDS1 and EVI1 complex locus)
- COP1 (COP1 E3 ubiquitin ligase)
- HSPA6 (heat shock protein family A (Hsp70) member 6)
- ZEB1 (zinc finger E-box binding homeobox 1)
- HSPA8 (heat shock protein family A (Hsp70) member 8)
- DSP (desmoplakin)
- LCORL (ligand dependent nuclear receptor corepressor like)
- HSPA1B (heat shock protein family A (Hsp70) member 1B)
- PARP1 (poly(ADP-ribose) polymerase 1)
- TUBB2A (tubulin beta 2A class IIa)
- XRCC5 (X-ray repair cross complementing 5)
- ENPP2 (ectonucleotide pyrophosphatase/phosphodiesterase 2)
- TUBB (tubulin beta class I)
- NOL4 (nucleolar protein 4)
- GOLGA1 (golgin A1)
- TAB1 (TGF-beta activated kinase 1 (MAP3K7) binding protein 1)
- NUMA1 (nuclear mitotic apparatus protein 1)
- WIZ (WIZ zinc finger)
- RIF1 (replication timing regulatory factor 1)
- EPX (eosinophil peroxidase)
- PTPRB (protein tyrosine phosphatase receptor type B)
- MATR3 (matrin 3)
- FHL3 (four and a half LIM domains 3)
- DDX17 (DEAD-box helicase 17)
- MVP (major vault protein)
- GTF2IRD1 (GTF2I repeat domain containing 1)
- XPO4 (exportin 4)
- ZNF217 (zinc finger protein 217)
- LMNA (lamin A/C)
- TNFRSF18 (TNF receptor superfamily member 18)
- HSPA5 (heat shock protein family A (Hsp70) member 5)
- MAP3K7 (mitogen-activated protein kinase kinase kinase 7)
- COQ6 (coenzyme Q6, monooxygenase)
- GATAD2A (GATA zinc finger domain containing 2A)
- RAB33B (RAB33B, member RAS oncogene family)
- PCBP1 (poly(rC) binding protein 1)
- TUBB6 (tubulin beta 6 class V)
- RBBP7 (RB binding protein 7, chromatin remodeling factor)
- TUBB4B (tubulin beta 4B class IVb)
